Cell type: vip GABAergic interneuron, allen brain
Species: Homo sapiens
Database: Human Reference Atlas ASCT+B tables
Organ: allen brain

Gene markers (40):
ABI3BP AC021594.2 AC099792.1 ADRA1B AL136114.1 AL589693.1 AL589740.1 CALB2 CMTM8 DACH2 DCN EPS8 FLT1 HTR2C IL1RAPL2 IQGAP2 ITGA8 KCNH8 LAMA3 LINC01470 MIR4527HG PARD3B PPP1R1C PTH2R RGMA
ROR2 RYR3 SCML4 SEZ6 SLC22A3 SMOC1 SPSB4 ST18 SVIL THSD7B TRPC6 VCAN VIP VIPR2 VWDE
